abolished cell population growth at high temperature
Schizosaccharomyces pombe, PomBase single-locus phenotype annotations

A vegetative cell population growth phenotype in which a cell population does not grow at high temperatures.

Identifier: FYPO:0004481
Synonyms: abolished vegetative cell population growth at high temperature; cell population growth at high temperature abolished
Parent terms: is a abolished vegetative cell population growth

Genes whose perturbation gives this phenotype (81):
- bgs1 (primary septum and spore wall linear 1,3-beta-glucan synthase catalytic subunit Bgs1): cps1-191 (unknown, Not assayed or wild type, cell growth assay) PMID:26702831
- byr4 (two-component GAP Byr4): byr4+ (wild_type, Overexpression, cell growth assay) PMID:9742395
- cdc10 (DNA-binding transcription factor, MBF transcription factor complex subunit Cdc10): cdc10-129 (amino_acid_mutation, Not assayed or wild type, cell growth assay) PMID:9571240
- cdc12 (cytokinetic formin Cdc12): cdc12-112 (amino_acid_mutation, Not assayed or wild type, cell growth assay) PMID:26702831
- cdc15 (F-BAR domain protein Cdc15): cdc15-140 (unknown, Not assayed or wild type, cell growth assay) PMID:26702831; cdc15-40 (unknown, Not assayed or wild type, cell growth assay) PMID:25977474
- cdc16 (two-component GAP Cdc16): cdc16-116 (amino_acid_mutation, Not assayed or wild type, cell growth assay) PMID:26702831; cdc16-116 (amino_acid_mutation, Not assayed or wild type, cell growth assay) PMID:9742395
- cdc22 (ribonucleoside reductase large subunit Cdc22): cdc22-M45 (unknown, Not assayed or wild type, cell growth assay) PMID:9268024
- cdc25 (protein tyrosine phosphatase Cdc25): cdc25-22 (amino_acid_mutation, Not assayed or wild type, cell growth assay) PMID:9136929; cdc25-22 (amino_acid_mutation, Not assayed or wild type, cell growth assay) PMID:1464319
- cdc4 (myosin II light chain cdc4): cdc4-8 (amino_acid_mutation, Not assayed or wild type, cell growth assay) PMID:19279143
- ceg1 (mRNA guanylyltransferase Ceg1): pce1-R157E-G276R (amino_acid_mutation, Not assayed or wild type, cell growth assay) PMID:24939935
- cem1 (3-oxoacyl-): cem1-424 (amino_acid_mutation, Not assayed or wild type, cell growth assay) PMID:33823662
- cnp1 (centromere-specific histone H3 CENP-A): cnp1+ (wild_type, Overexpression, cell growth assay) PMID:23936074; cnp1-1 (amino_acid_mutation, Not assayed or wild type, cell growth assay) PMID:27901072
- cts1 (CTP synthase Cts1): cts1-hmt6 (unknown, Not assayed or wild type, cell growth assay) PMID:29330317
- cut2 (securin cut2): cut2-EA2 (amino_acid_mutation, Not assayed or wild type, cell growth assay) PMID:16483313
- cwh43 (glycosylceramide biosynthesis protein): cwh43delta (deletion, cell growth assay) PMID:30072439
- dss1 (proteasome regulatory particle lid subunit Dss1): dss1delta (deletion, cell growth assay) PMID:25306921; rpn15-UBS-I&II (amino_acid_mutation, Not assayed or wild type, cell growth assay) PMID:25306921
- eso1 (mitotic cohesin N-acetyltransferase/DNA polymerase eta Eso1 fusion protein): eso1-G799D (amino_acid_mutation, Not assayed or wild type, cell growth assay) PMID:21300781; eso1-G799D (amino_acid_mutation, Not assayed or wild type, cell growth assay) PMID:23050226
- fft3 (protein Fft3): fft3-K418R (amino_acid_mutation, Not assayed or wild type, cell growth assay) PMID:25798942; fft3delta (deletion, cell growth assay) PMID:25798942
- hip1 (histone chaperone Hip1): hip1delta (deletion, cell growth assay) PMID:20976105; hip1delta (deletion, cell growth assay) PMID:39878217; hip1delta (deletion, cell growth assay) PMID:16428807
- hip3 (histone chaperone Hip3): hip3delta (deletion, cell growth assay) PMID:16428807
- hip4 (histone H3.3-H4 chaperone, HIR complex subunit Hip4): hip4delta (deletion, cell growth assay) PMID:20976105
- hsp90 (Hsp90 chaperone): hsp90-G84C (amino_acid_mutation, Not assayed or wild type, cell growth assay) PMID:18430926; hsp90-A4 (amino_acid_mutation, Not assayed or wild type, cell growth assay) PMID:29866182
- its8 (pig-N family GPI synthesis protein): its8-1 (amino_acid_mutation, Not assayed or wild type, cell growth assay) PMID:11297516
- ksg1 (serine/threonine protein kinase Ksg1): ksg1-12 (unknown, Not assayed or wild type, cell growth assay) PMID:15611161
- lcf1 (long-chain-fatty-acid-CoA ligase Lcf1): lcf1delta (deletion, cell growth assay) PMID:12684881
- lrs1 (leucine--tRNA (Leu) ligase Lrs1): lrs1-hmt (unknown, Not assayed or wild type, cell growth assay) PMID:29330317
- lsd1 (histone demethylase SWIRM1): lsd1delta (deletion, cell growth assay) PMID:17371846
- mas5 (DNAJ domain-containing protein Mas5): mas5delta (deletion, cell growth assay) PMID:29866182
- mhf1 (protein mhf1): mhf1delta (deletion, cell growth assay) PMID:28977643
- mis12 (MIS12/MIND complex Mis12): mis12-537 (amino_acid_mutation, Not assayed or wild type, cell growth assay) PMID:26581324
- mis3 (rRNA-processing protein Mis3): mis3-224 (amino_acid_mutation, Not assayed or wild type, cell growth assay) PMID:10947840
- mis4 (adherin Mis4): mis4-367 (amino_acid_mutation, Not assayed or wild type, cell growth assay) PMID:31895039
- mis6 (centromere connector protein mis6): mis6-302 (amino_acid_mutation, Not assayed or wild type, cell growth assay) PMID:12535531
- mog1 (Ran GTPase-binding protein Mog1): mog1-1 (amino_acid_mutation, Not assayed or wild type, cell growth assay) PMID:11290708
- mrp17 (mitochondrial 37S ribosomal protein bS6m): mrp17-810 (amino_acid_mutation, Not assayed or wild type, cell growth assay) PMID:33823662
- mrp4 (mitochondrial 37S ribosomal protein uS2m): mrp4-77 (amino_acid_mutation, Not assayed or wild type, cell growth assay) PMID:33823662
- myo2 (myosin II heavy chain myo2): myo2-E1 (amino_acid_mutation, Not assayed or wild type, cell growth assay) PMID:37158439
- myo52 (myosin type V): myo52delta (deletion, cell growth assay) PMID:16421926; myo52-1320-1516 (partial_amino_acid_deletion, Not assayed or wild type, cell growth assay) PMID:16421926; myo52-ATPase-dead (unknown, Not assayed or wild type, cell growth assay) PMID:16421926; 1 more
- nrs1 (asparagine--tRNA (Asn) ligase Nrs1): nrs1-hmt1 (unknown, Not assayed or wild type, cell growth assay) PMID:29330317
- nup120 (nucleoporin, WD repeat Nup120): nup120delta (deletion, cell growth assay) PMID:24637836
- pat1 (serine/threonine protein kinase Ran1/Pat1): pat1-hmt8 (unknown, Not assayed or wild type, cell growth assay) PMID:29330317
- pcm1 (mRNA 5'-cap (guanine-N7-)-methyltransferase Pcm1): pcm1-hmt7 (unknown, Not assayed or wild type, cell growth assay) PMID:29330317
- pik3 (phosphatidylinositol 3-kinase Pik3): pik3delta (deletion, cell growth assay) PMID:15189449
- plc1 (phosphoinositide phospholipase C Plc1): plc1-A859V (amino_acid_mutation, Not assayed or wild type, cell growth assay) PMID:38133430; plc1-P708L (amino_acid_mutation, Not assayed or wild type, cell growth assay) PMID:38133430
- plo1 (Polo kinase Plo1): plo1-ts2 (amino_acid_mutation, Not assayed or wild type, cell growth assay) PMID:15917811
- ppr3 (PPR repeat-containing protein Ppr3): ppr3-506 (partial_amino_acid_deletion, Not assayed or wild type, cell growth assay) PMID:33823662; ppr3-664 (partial_amino_acid_deletion, Not assayed or wild type, cell growth assay) PMID:33823662
- prp4 (serine/threonine protein kinase Prp4): prp4-73 (amino_acid_mutation, Not assayed or wild type, cell growth assay) PMID:9421507
- prs1 (proline--tRNA (Pro) ligase Prs1): prs1-hmt2 (unknown, Not assayed or wild type, cell growth assay) PMID:29330317
- rfc1 (DNA replication factor C complex subunit Rfc1): rfc1-44 (amino_acid_insertion, Not assayed or wild type, cell growth assay) PMID:16040599
- rgf3 (RhoGEF for Rho1, Rgf3): ehs2-1 (amino_acid_mutation, Not assayed or wild type, cell growth assay) PMID:18256290
- rhp6 (ubiquitin-conjugating enzyme E2 2): sng1- (nucleotide_mutation, Not assayed or wild type, cell growth assay) PMID:9710635
- rna14 (cleavage and polyadenylation specificity factor complex subunit Rna14): rna14-393 (amino_acid_mutation, Not assayed or wild type, cell growth assay) PMID:33823662; rna14-11 (amino_acid_mutation, Not assayed or wild type, cell growth assay) PMID:28567704; rna14-11 (amino_acid_mutation, Not assayed or wild type, cell growth assay) PMID:26581324
- rpc34 (DNA-directed RNA polymerase III complex subunit Rpc34): rpc34-hmt4 (unknown, Not assayed or wild type, cell growth assay) PMID:29330317
- rpn11 (proteasome regulatory particle lid subunit RPN11): pad1-1 (amino_acid_mutation, Not assayed or wild type, cell growth assay) PMID:9727008
- rpn12 (proteasome regulatory particle lid subunit RPN12): mts3-1 (unknown, Not assayed or wild type, cell growth assay) PMID:8621436
- ryh1 (Rab family GTPase Ryh1): ryh1delta (deletion, cell growth assay) PMID:2112088
- sec8 (exocyst complex subunit Exo4): sec8-1 (partial_amino_acid_deletion, Not assayed or wild type, cell growth assay) PMID:25724972
- sfc4 (transcription factor TFIIIC subunit Sfc4): sfc4-hmt5 (unknown, Not assayed or wild type, cell growth assay) PMID:29330317
- sin1 (MAP kinase-interacting protein Sin1): sin1delta (deletion, cell growth assay) PMID:10428959
- slm9 (histone H3.3-H4 chaperone, HIR complex WD repeat subunit Hip2): slm9delta (deletion, cell growth assay) PMID:16428807
- slp1 (ubiquitin ligase Slp1): slp1-362 (partial_amino_acid_deletion, Not assayed or wild type, cell growth assay) PMID:11058086
- snf21 (RSC-type complex ATPase Snf21): snf21-36 (amino_acid_mutation, Not assayed or wild type, cell growth assay) PMID:19168987
- spl1 (tRNA-Pro): spl1-1 (nucleotide_mutation, Not assayed or wild type, cell growth assay) PMID:19636559
- spt8 (SAGA complex subunit Spt8): spt8delta (deletion, cell growth assay) PMID:19473263
- ssp1 (calcium/calmodulin-dependent (CaMKK) protein kinase Ssp1): ssp1delta (deletion, cell growth assay) PMID:26575035
- sty1 (mitogen-activated protein kinase Sty1): sty1delta (deletion, cell growth assay) PMID:12684881; sty1delta (deletion, cell growth assay) PMID:7657164; sty1-1 (unknown, Not assayed or wild type, cell growth assay) PMID:7657164
- tad3 (tRNA-specific adenosine deaminase subunit Tad3): tad3-hmt3 (unknown, Not assayed or wild type, cell growth assay) PMID:29330317
- teb1 (Myb family telomere binding protein): teb1-1 (amino_acid_mutation, Not assayed or wild type, cell growth assay) PMID:23314747
- top2 (DNA topoisomerase II): top2-3423 (unknown, Not assayed or wild type, cell growth assay) PMID:6090122; top2-342 (amino_acid_mutation, Not assayed or wild type, cell growth assay) PMID:28552615; top2-4373 (unknown, Not assayed or wild type, cell growth assay) PMID:6090122; 1 more
- tor1 (TORC2 serine/threonine protein kinase Tor1): tor1-L2045D (amino_acid_mutation, Not assayed or wild type, cell growth assay) PMID:22645648
- tor2 (TORC1 serine/threonine protein kinase Tor2): tor2-51 (unknown, Not assayed or wild type, cell growth assay) PMID:17046992; tor2-13 (amino_acid_mutation, Not assayed or wild type, cell growth assay) PMID:29199950; tor2-L2048S (amino_acid_mutation, Not assayed or wild type, cell growth assay) PMID:22645648; 1 more
- trs1 (threonine--tRNA (Thr) ligase Trs1): ths1-hmt (unknown, Not assayed or wild type, cell growth assay) PMID:29330317
- trz2 (3'-tRNA-processing endonuclease Trz2): trz2-1 (amino_acid_mutation, Not assayed or wild type, cell growth assay) PMID:33823662
- vps17 (retromer complex subunit Vps17): vps17delta (deletion, cell growth assay) PMID:15189449
- vps29 (retromer complex subunit Vps29): vps29delta (deletion, cell growth assay) PMID:15189449
- vps35 (retromer complex subunit Vps35): vps35delta (deletion, cell growth assay) PMID:15189449
- vps5 (retromer complex subunit Vps5): vps5delta (deletion, cell growth assay) PMID:15189449
- vrs2 (valine--tRNA (Val) ligase Vrs2/Vas2): vrs2-642 (partial_amino_acid_deletion, Not assayed or wild type, cell growth assay) PMID:33823662
- wat1 (TOR complex subunit Wat1): wat1delta (deletion, cell growth assay) PMID:18235227
- wis1 (mitogen-activated protein kinase kinase Wis1): sty2-1 (unknown, Not assayed or wild type, cell growth assay) PMID:7657164
- zas1 (transcription regulator Zas1): zas1-w5 (amino_acid_mutation, Not assayed or wild type, cell growth assay) PMID:29735745; zas1-a1 (partial_amino_acid_deletion, Not assayed or wild type, cell growth assay) PMID:29735745; zas1-aj3 (partial_amino_acid_deletion, Not assayed or wild type, cell growth assay) PMID:29735745
